Organism: Mus musculus
Source: miEAA, miRTarBase mature

microRNAs (1):
mmu-miR-9-5p

microRNA set: Exoc2
